Organism: Homo sapiens
Source: miEAA, miRTarBase mature

microRNAs (51):
hsa-miR-4534 hsa-miR-143-5p hsa-miR-569 hsa-miR-5692c hsa-miR-4644 hsa-miR-3646 hsa-miR-8082 hsa-miR-4306 hsa-miR-3611 hsa-miR-30a-5p hsa-miR-4441 hsa-miR-935 hsa-miR-6760-5p hsa-miR-5010-3p hsa-miR-513a-3p hsa-miR-410-3p hsa-miR-5003-5p hsa-miR-6754-5p hsa-miR-3606-3p hsa-miR-30e-5p hsa-miR-374a-5p hsa-miR-3134 hsa-miR-30b-5p hsa-miR-3177-5p hsa-miR-5692b
hsa-miR-6731-5p hsa-miR-1257 hsa-miR-374b-5p hsa-miR-380-3p hsa-miR-369-3p hsa-let-7c-3p hsa-miR-185-5p hsa-miR-511-5p hsa-miR-6839-3p hsa-miR-4270 hsa-miR-629-5p hsa-miR-30d-5p hsa-miR-4495 hsa-miR-4506 hsa-miR-30c-5p hsa-miR-758-3p hsa-miR-8085 hsa-miR-411-3p hsa-miR-302d-5p hsa-miR-2113 hsa-miR-379-3p hsa-miR-513c-3p hsa-miR-6830-3p hsa-miR-302b-5p hsa-miR-1252-3p
hsa-miR-4311

microRNA set: TFDP1
